STK32A (serine/threonine kinase 32A)
Homo sapiens, KEA3, prePPI library

Content: binding partners predicted by PrePPI

Interacting proteins (158):
ABL1, ABTB2, AKT1, AURKA, AURKC, BMX, BRSK1, BRSK2, CAMK1, CAMK1D, CAMK2A, CAMK2B, CAMKK1, CAMKK2, CAMKV, CCNA1, CCNB1, CCND1, CCND2, CCND3, CDC42BPG, CDK11A, CDK11B, CDK2, CDK4,
CDK5R1, CDK5R2, CDK6, CDK9, CDKL2, CDKL4, CDKN2A, CHEK1, CSNK1A1, CSNK2A1, CSNK2A3, DAPK2, DAPK3, DCLK1, DYRK1A, DYRK1B, EGFR, ELAVL1, EP300, ERN2, GNAI2, GNAZ, GRB2, GRK1, GRK2,
GRK4, GRK5, GRK7, GSK3B, HIPK4, HSP90AB1, IGF1R, IRAK1, JAK1, JAK2, KALRN, KRAS, LATS1, LATS2, LIMK1, LIMK2, MAP2K5, MAP2K7, MAP3K1, MAP3K10, MAP3K13, MAP3K19, MAP3K2, MAP3K21, MAP3K3,
MAP3K4, MAP3K5, MAP4K1, MAPK1, MAPK10, MAPK14, MAPK4, MAPK8, MAPK8IP3, MAPK9, MARK2, MAST1, MATK, MINK1, MYLK2, NEK6, NEK8, NEK9, NIM1K, NOTCH1, OXSR1, PAK1, PAK2, PAK3, PAK4,
PAK6, PDPK1, PHKG1, PHKG2, PKN1, PKN2, PKN3, PLK1, PLK3, PLK5, PNCK, PRKAA1, PRKACA, PRKACB, PRKACG, PRKAR1B, PRKAR2A, PRKCA, PRKCB, PRKCD, PRKCE, PRKCG, PRKCI, PRKCQ, PRKCZ,
PRKD1, PSKH1, PSKH2, RPS6KA4, RPS6KA5, RPS6KA6, RSKR, SGK2, SIK1, SPEG, SRC, SRPK1, SRPK2, STAT1, STAT3, STK11, STK25, STK3, STK33, STK38, STK4, STKLD1, TAOK1, TNK2, TRIB3,
TSSK2, TSSK3, TUBA1A, TUBB4A, ULK2, YWHAB, YWHAE, YWHAQ
